urogenital system development
Homo sapiens, Harmonizome dataset GO Biological Process Annotations

The process whose specific outcome is the progression of the urogenital system over time, from its formation to the mature structure. (Gene Ontology, GO_0001655)

Link: http://amigo.geneontology.org/amigo/term/GO:0001655
Set type: biological process
Association: gene-biological process associations from curated gene annotations
Measurement: association by literature curation

Genes (11):
OSR1 PAX2 LHX1 PAX8 EPHB2 GATA2 EPHB3 ACD FOXB1 AMH ACVR1
